microRNA set: GO0001664 g protein coupled receptor binding
Species: Rattus norvegicus
Database: miEAA, miRWalk GO mature

microRNAs (3):
- rno-miR-150-5p
- rno-miR-290
- rno-miR-342-3p
